# P-type potassium transmembrane transporter activity

Organism: Danio rerio
Source: Gene Ontology annotations
Aspect: molecular function
Evidence codes: IEA electronic annotation

Enables the transfer of a solute or solutes from one side of a membrane to the other according to the reaction: ATP + H2O + K+(out) = ADP + phosphate + K+(in).

Genes annotated directly (1):
- atp1a3a (ATPase Na+/K+ transporting subunit alpha 3a): enables, IEA

Identifier: GO:0008556
Synonyms: ATP-dependent potassium transmembrane transporter activity; K+-transporting ATPase activity; potassium transmembrane transporter activity, phosphorylative mechanism; potassium transporting ATPase activity; potassium-transporting ATPase activity; potassium-uptake-ATPase activity
Parent terms: is a potassium ion transmembrane transporter activity; is a P-type ion transporter activity; is a ATPase-coupled monoatomic cation transmembrane transporter activity
